Organism: Homo sapiens
Source: Enrichr library Rummagene kinases
Set type: gene sets mined from supplementary tables of open-access papers
Resource: https://rummagene.com/

Genes (192):
AARS2, ACVR2A, ADAM15, ADAM20, ADPGK, ALOX12B, ALS2CL, ANGPTL1, ANKRD13B, ANO9, AP5B1, AR, ATF2, ATL2, ATPAF1, AXIN2, B4GALNT1, BEGAIN, BRICD5, CAB39, CCDC38, CCDC57, CCDC62, CCZ1, CCZ1B,
CD53, CDCA5, CDK16, CDK18, CFD, CHD5, CMYA5, CP, CPSF4, CRAMP1, CSK, CUL9, CYB561, CYTH1, DCST1, DDAH1, DDX50, DIDO1, DNAAF3, DNAH1, DNAH11, DNAJB13, DOCK6, DUOX1, ECI1,
EDC4, EIF3F, EIF5, ELL3, ERBB3, FAAH, FBXL13, FCHO1, FCHSD1, FGA, GDF9, GDPD3, GDPD5, GLB1L2, GRIN3B, HERC4, HMX3, HOXA4, HOXB3, HOXD8, HSDL1, HYPK, ID2, IFITM1, IFITM3,
IFRD1, IQUB, KCNN4, KCTD17, KIAA0513, KIF9, KMT2C, KRT13, LIMK2, LRRC34, MACROD1, MAMDC4, MAN2A2, MAN2B2, MAP3K15, MAU2, MCF2L, MECP2, MEGF6, MEIS1, MICA, MICB, MMP19, MOGS, MON1A,
MPP2, MRPL39, MSH5, MSTO1, MTMR11, MTMR9, MUTYH, MYO7B, NADK2, NAF1, NAXD, NDST2, NECAP1, NKAIN4, NPAT, NR2C1, ODR4, PABPC1L, PABPC4, PAFAH1B2, PARP8, PDE4C, PGLYRP1, PIEZO1, PLCD4,
PLEKHG5, PROCA1, PRPF38B, PRSS36, PTH1R, PTPRN, QSOX2, RAF1, REV3L, RNF217, RNF43, RRP1, SCYL3, SEC14L1, SEC31A, SEC31B, SELENOI, SEMA6D, SERTAD3, SGK1, SLC12A9, SLC35A2, SLC39A4, SLC44A1, SLC47A1,
SLC47A2, SLC6A16, SLC9A6, SMIM22, SNW1, SNX10, SON, STAB2, STAG3, STEAP4, STXBP2, SWSAP1, SYNE1, SYT2, SZT2, TESK1, TJP3, TMPRSS5, TRIM3, TRIT1, TSSC4, TTI2, TTN, TUBE1, TYMP,
UBAP2, UMAD1, VWCE, WDR19, WDR3, WWP2, XRRA1, ZNF18, ZNF276, ZNF598, ZNF879, ZNG1A, ZNG1B, ZNG1C, ZNG1E, ZNG1F, ZSCAN2

Gene set: PMC7859996-Supplementary Data4.xlsx-Table S6 DDX41 Vs Ctrl IR RAS p-Unnamed 28 INSR
Study: PMC7859996
